Structure: P12.a
Species: Caenorhabditis elegans
Database: Alliance of Genome Resources curated wild-type expression
Description: descendent cell of P12, anterior
Identifier: WBbt:0006888
Parent terms: is a post-embryonic cell

Genes expressed here (7):
- ceh-6 (Homeobox protein ceh-6): (Nematoda Life Stage, immunohistochemistry) PMID:11171402
- nlp-26 (Neuropeptide-Like Protein): (L3 larva Ce, in situ reporter) PMID:32439759; (L2 larva Ce, in situ reporter) PMID:32439759
- mig-5 (Segment polarity protein dishevelled homolog mig-5): (Nematoda Life Stage, in situ reporter) PMID:16899238
- mab-5 (Homeobox protein mab-5): (Nematoda Life Stage, immunohistochemistry) PMID:8103754
- cki-1 (Cyclin-dependent kinase inhibitor 1): (Nematoda Life Stage, in situ reporter) PMID:9716524
- egl-5 (Homeobox protein egl-5): (Nematoda Life Stage, immunohistochemistry) PMID:10049576
- ref-2 (Zinc finger transcription factor ref-2): (Nematoda Life Stage, immunohistochemistry) PMID:12091304
